Phenotype: iridophore
Species: Danio rerio
Database: ZFIN single-gene phenotypes, by affected structure or process
Description: A pigment cell derived from the neural crest. The cell contains flat light-reflecting platelets, probably of guanine, in stacks called reflecting platets or iridisomes. The color-generating components produce a silver, gold, or iridescent color.
Identifier: ZFA:0009199
Parent terms: is a anatomical entity; is a pigment cell; part of integument; part of argentum; part of tapetum lucidum
Child terms with annotated genes: gold iridophore (2); silver iridophore (2)
Aspect: zebrafish anatomy

Genes whose perturbation gives this phenotype (112):
- alkal2a (ALK and LTK ligand 2a): (decreased amount) alkal2a<t614A/t614A> ZDB-PUB-180111-6
- alx4a (ALX homeobox 4a): (decreased amount) alx4a<j320/j320> ZDB-PUB-211006-1; (decreased amount) alx4a<j322b/j322b> ZDB-PUB-211006-1; (decreased amount) alx4a<j325a/j325a> ZDB-PUB-211006-1; 8 more
- aqp3a (aquaporin 3a): (irregular spatial pattern) aqp3a<tVE1/tVE1>; i149Tg; i186Tg ZDB-PUB-170517-10
- arl6ip1 (ARL6 interacting reticulophagy regulator 1): (decreased amount) AB + MO2-arl6ip1 ZDB-PUB-120326-14; (decreased amount) AB + MO1-arl6ip1 + MO4-tp53 ZDB-PUB-120326-14; (decreased amount) AB + MO1-arl6ip1 ZDB-PUB-120326-14
- asip1 (agouti signaling protein 1): (irregular spatial pattern) asip1<iim08/iim08>; tdl358Et ZDB-PUB-190308-8
- bch: (low saturation) bch<ti282b/ti282b> ZDB-PUB-970210-32; (decreased pigmentation) bch<ti282b/ti282b> ZDB-PUB-970210-32; (intensity) bch<ti282b/ti282b> ZDB-PUB-060503-2
- bed: (intensity) bed<to240> ZDB-PUB-060503-2; (low saturation) bed<to240/to240> ZDB-PUB-970210-32
- bil: (irregular spatial pattern) bil<m429> (AB) ZDB-PUB-060503-2; (decreased amount) bil<m429/m429> (AB) ZDB-PUB-970210-31; (decreased size) bil<m429/m429> (AB) ZDB-PUB-970210-31
- blc: (decreased pigmentation) blc<th204b/th204b> ZDB-PUB-970210-32; (intensity) blc<ty89/ty89> ZDB-PUB-060503-2; (intensity) blc<th204b/th204b> ZDB-PUB-060503-2; 6 more
- bli: (intensity) bli<tl240c> ZDB-PUB-060503-2; (decreased pigmentation) bli<tl240c/tl240c> ZDB-PUB-970210-32; (low saturation) bli<tl240c/tl240c> ZDB-PUB-970210-32
- bloc1s1 (biogenesis of lysosomal organelles complex 1 subunit 1): (lacks all parts of type iridophore iridosome) bloc1s1<ihb815/ihb815> ZDB-PUB-180118-13; (pigment granule organization decreased process quality) bloc1s1<ihb815/ihb815> ZDB-PUB-180118-13
- blr: (low saturation) blr<tm297/tm297> ZDB-PUB-970210-32; (low saturation) blr<tp223a/tp223a> ZDB-PUB-970210-32; (spatial pattern) blr<tp90/tp90> ZDB-PUB-970210-32; 25 more
- bls: (low saturation) bls<tg306/tg306> ZDB-PUB-970210-32; (quality) bls<tg306> ZDB-PUB-060503-2
- bry: (low saturation) bry<tm111/tm111> ZDB-PUB-970210-32; (intensity) bry<tm111> ZDB-PUB-060503-2; (white) bry<tm111/tm111> ZDB-PUB-970210-32
- bs: (absent) bs<two22/two22> ZDB-PUB-130605-17; (decreased amount) bs<two22/two22> ZDB-PUB-130605-17
- cco: (low saturation) cco<ta87/ta87> ZDB-PUB-970210-32; (low saturation) cco<ty86b/ty86b> ZDB-PUB-970210-32; (decreased pigmentation) cco<ty86b/ty86b> ZDB-PUB-970210-32; 3 more
- chm (CHM Rab escort protein): (irregular spatial pattern) chm<ru848/ru848> ZDB-PUB-060503-2
- cml: (intensity) cml<j119e1> ZDB-PUB-060503-2
- coo: (intensity) coo<tm130f> ZDB-PUB-060503-2; (low saturation) coo<tw33/tw33> ZDB-PUB-970210-32; (decreased pigmentation) coo<tw33/tw33> ZDB-PUB-970210-32; 3 more
- dim: (low saturation) dim<te214/te214> ZDB-PUB-970210-32; (intensity) dim<te214/te214> ZDB-PUB-060503-2
- ece2b (endothelin converting enzyme 2b): (decreased amount) ece2b<tno046/tno046> ZDB-PUB-140527-10; (ridged) ece2b<tno046/tno046> ZDB-PUB-140527-10
- ednraa (endothelin receptor type Aa): (spatial pattern) ednraa<tv212/tv212> ZDB-PUB-970210-32; (mislocalised) ednraa<tj262/tj262> ZDB-PUB-190228-7; (spatial pattern) ednraa<tj262/tj262> ZDB-PUB-970210-32; 3 more
- ednrba (endothelin receptor type Ba): (irregular spatial pattern) ednrba<j3e1527> ZDB-PUB-060503-2; (decreased amount) ednrba<tlf802/tlf802> ZDB-PUB-140527-10; (irregular spatial pattern) ednrba<j3e3/j3e3> ZDB-PUB-060503-2; 5 more
- enz: (decreased amount) enz<os18/os18> ZDB-PUB-080801-14; (decreased amount) enz<os7/os7> ZDB-PUB-080801-14; (decreased size) enz<os7/os7> ZDB-PUB-080801-14; 5 more
- fad: (irregular spatial pattern) fad<tm63c/tm63c> ZDB-PUB-060503-2; (intensity) fad<tc7b/tc7b> ZDB-PUB-060503-2; (spatial pattern) fad<tm63c/tm63c> ZDB-PUB-970210-32
- foxd3 (forkhead box D3): (quality) foxd3<zdf10/zdf10> ZDB-PUB-060503-2; (decreased amount) WT + MO2-foxd3 + MO3-foxd3 ZDB-PUB-061020-11; (decreased amount) foxd3<zdf10/zdf10> (AB) ZDB-PUB-100518-3; 1 more
- frks: (low saturation) frks<th35d/th35d> ZDB-PUB-970210-32; (quality) frks<th35d/th35d> ZDB-PUB-060503-2
- gart (phosphoribosylglycinamide formyltransferase): (pigment granule decreased amount) gart<hi3526bTg/hi3526bTg> ZDB-PUB-090706-19
- gbx2 (gastrulation brain homeobox 2): (absent) WT + MO1-gbx2 ZDB-PUB-180523-6
- gdf6a (growth differentiation factor 6a): (decreased amount) gdf6a<s327/s327> ZDB-PUB-191226-14
- gja4 (gap junction protein alpha 4): (pigmentation process quality) gja4<t32241/t32241> ZDB-PUB-150429-6; (dispersed) gja4<dtxg1/dtxg1> ZDB-PUB-141224-9
- gja5b (gap junction protein, alpha 5b): (dispersed) gja5b<dtk3/dtk3> ZDB-PUB-141224-9; (pigmentation process quality) gja5b<t1/t1> ZDB-PUB-150429-6; (dispersed) gja5b<t1/t1> ZDB-PUB-141224-9
- gmps (guanosine monophosphate synthase): (pigment granule decreased amount) AB + MO1-gmps ZDB-PUB-090706-19
- gpatch3 (G-patch domain containing 3): (decreased amount) TU + MO1-gpatch3 ZDB-PUB-170412-5
- hei: (spatial pattern) hei<tl225a/tl225a> ZDB-PUB-970210-32; (low saturation) hei<tl225a/tl225a> ZDB-PUB-970210-32; (irregular spatial pattern) hei<tl225a> ZDB-PUB-060503-2
- hps5 (HPS5 biogenesis of lysosomal organelles complex 2 subunit 2): (absent) hps5<m454/m454> ZDB-PUB-130816-10
- impdh1a (inosine monophosphate dehydrogenase 1a): (absent) AB + MO1-impdh1a ZDB-PUB-150226-2
- itf: (irregular spatial pattern) itf<nt6> ZDB-PUB-060503-2
- ivy: (low saturation) ivy<tm271a/tm271a> ZDB-PUB-970210-32; (low saturation) ivy<tp30/tp30> ZDB-PUB-970210-32; (quality) ivy<tm271a/tm271a> ZDB-PUB-060503-2; 1 more
- lcl: (intensity) lcl<ta229d> ZDB-PUB-060503-2; (low saturation) lcl<ta229d/ta229d> ZDB-PUB-970210-32
- ltk (leukocyte receptor tyrosine kinase): (displaced to dorsal root ganglion) ltk<dtwc3/+>; sb1Tg; t32238Tg ZDB-PUB-160124-11; (mislocalised) ltk<dtwc3/+>; sb1Tg; t32238Tg ZDB-PUB-160124-11; (absent) ltk<j9s1/j9s1> ZDB-PUB-150429-6; 59 more
- mat: (low saturation) mat<ti280/ti280> ZDB-PUB-970210-32; (intensity) mat<ti280> ZDB-PUB-060503-2
- mir1-1 (microRNA 1-1): (decreased amount) mir1-1<zf3464/zf3464> (TU) ZDB-PUB-210309-7
- mitfa (melanocyte inducing transcription factor a): (increased amount) mitfa<w2/w2> (AB) ZDB-PUB-100518-3; (absent) mitfa<w2/w2> ZDB-PUB-201208-39; (irregular spatial pattern) mitfa<w2/w2> (AB) ZDB-PUB-060503-2
- mlk: (low saturation) mlk<tv10/tv10> ZDB-PUB-970210-32; (decreased pigmentation) mlk<te1a/te1a> ZDB-PUB-970210-32; (quality) mlk<tv10/tv10> ZDB-PUB-060503-2; 6 more
- mpv17 (mitochondrial inner membrane protein MPV17): (decreased amount) mpv17<b18/b18> ZDB-PUB-130729-5; (decreased amount) mpv17<zh707/+>; mpv17<a9/+> ZDB-PUB-170802-14; (absent) mpv17<a9/a9> ZDB-PUB-170802-14; 7 more
- mylipa (myosin regulatory light chain interacting protein a): (low saturation) mir<tm79d/tm79d> ZDB-PUB-970210-32
- ncstn (nicastrin): (decreased pigmentation) ncstn<hi1384Tg/hi1384Tg> ZDB-PUB-190823-12
- paics (phosphoribosylaminoimidazole carboxylase, phosphoribosylaminoimidazole succinocarboxamide synthetase): (pigment granule decreased amount) paics<hi2688Tg/hi2688Tg> ZDB-PUB-090706-19
- pch: (low saturation) pch<ts292e/ts292e> ZDB-PUB-970210-32; (decreased pigmentation) pch<ts292e/ts292e> ZDB-PUB-970210-32
- pep: (quality) pep<tl23/tl23> ZDB-PUB-060503-2; (low saturation) pep<th204a/th204a> ZDB-PUB-970210-32; (quality) pep<th204a/th204a> ZDB-PUB-060503-2; 1 more
- pio: (intensity) pio<tc276c/tc276c> ZDB-PUB-060503-2; (decreased pigmentation) pio<tc276c/tc276c> ZDB-PUB-970210-32; (decreased amount) pio<tc276c/tc276c> ZDB-PUB-970210-32; 17 more
- pk: (absent) pk<two19/two19> ZDB-PUB-130605-17
- prdm1a (PR domain containing 1a, with ZNF domain): (decreased pigmentation) prdm1a<tp39/tp39> ZDB-PUB-970210-32; (low saturation) prdm1a<tp39/tp39> ZDB-PUB-970210-32; (decreased amount) prdm1a<tp39/tp39> ZDB-PUB-970210-32
- prps1a (phosphoribosyl pyrophosphate synthetase 1A): (decreased amount) prps1a<la015591Tg/la015591Tg> ZDB-PUB-160720-9; (decreased amount) WT + CRISPR4-prps1a ZDB-PUB-160720-9
- pun: (quality) pun<tk22/tk22> ZDB-PUB-060503-2; (low saturation) pun<tp219d/tp219d> ZDB-PUB-970210-32; (low saturation) pun<tl39/tl39> ZDB-PUB-970210-32; 5 more
- pup: (spatial pattern) pup<tm9a/tm9a> ZDB-PUB-970210-32; (intensity) pup<tk62/tk62> ZDB-PUB-060503-2; (intensity) pup<tm88a/tm88a> ZDB-PUB-060503-2; 8 more
- puz: (irregular spatial pattern) puz<tp49c/tp49c> ZDB-PUB-060503-2; (low saturation) puz<tp49c/tp49c> ZDB-PUB-970210-32; (decreased pigmentation) puz<tp49c/tp49c> ZDB-PUB-970210-32; 1 more
- rab18b (RAB18B, member RAS oncogene family): (absent) WT + MO2-rab18b ZDB-PUB-110512-8; (decreased amount) WT + MO2-rab18b ZDB-PUB-110512-8; (low saturation) WT + MO2-rab18b ZDB-PUB-110512-8
- radil (Ras association and DIL domains): (decreased pigmentation) WT + MO1-radil ZDB-PUB-070827-2
- sah: (decreased pigmentation) sah<tq251e/tq251e> ZDB-PUB-970210-32; (low saturation) sah<tq251e/tq251e> ZDB-PUB-970210-32
- sbl: (low saturation) sbl<to4/to4> ZDB-PUB-970210-32; (decreased pigmentation) sbl<to4/to4> ZDB-PUB-970210-32
- sll: (decreased pigmentation) sll<tu43/tu43> ZDB-PUB-970210-32; (low saturation) sll<tu43/tu43> ZDB-PUB-970210-32
- snp: (quality) snp<tq280> ZDB-PUB-060503-2
- sox10 (SRY-box transcription factor 10): (absent) sox10<t3/t3> ZDB-PUB-181005-7; (decreased amount) sox10<t3/t3> ZDB-PUB-030527-19
- sox9b (SRY-box transcription factor 9b): (decreased amount) WT + MO2-sox9b + MO3-sox9b ZDB-PUB-050209-1
- spe: (low saturation) spe<tq213a/tq213a> ZDB-PUB-970210-32; (quality) spe<tq213a> ZDB-PUB-060503-2
- stw: (decreased pigmentation) stw<tw29c/tw29c> ZDB-PUB-970210-32; (low saturation) stw<tw29c/tw29c> ZDB-PUB-970210-32
- tfec (transcription factor EC): (absent) tfec<ba6/ba6> ZDB-PUB-210114-18; (absent) tfec<ba6/ba6> ZDB-PUB-181005-7
- tjp1a (tight junction protein 1a): (displaced to melanophore stripe) tjp1a<tnh009b/tnh009b> (TU) ZDB-PUB-150429-6; (behavioral quality) tjp1a<tnh009b/tnh009b>; tdl358Et ZDB-PUB-150429-6; (structure) tjp1a<tnh009b/tnh009b>; tdl358Et ZDB-PUB-150429-6; 5 more
- tnd: (spatial pattern) tnd<tf222c/tf222c> ZDB-PUB-970210-32; (intensity) tnd<tf222c/tf222c> ZDB-PUB-060503-2; (irregular spatial pattern) tnd<tf222c/tf222c> ZDB-PUB-060503-2; 3 more
- tod: (intensity) tod<tz262a/tz262a> ZDB-PUB-060503-2; (low saturation) tod<tz262a/tz262a> ZDB-PUB-970210-32
- trim33 (tripartite motif containing 33): (increased amount) trim33<tu244b/tu244b> ZDB-PUB-970210-27; (irregular spatial pattern) trim33<tc239b/tc239b> ZDB-PUB-060503-2; (degree of pigmentation) trim33<tb222b/tb222b> ZDB-PUB-970210-21; 28 more
- ts: (absent) ts<two21/two21> ZDB-PUB-130605-17; (color pattern) ts<two21/two21> ZDB-PUB-130605-17
- tyr (tyrosinase): (morphology) tyr<tm118/tm118> ZDB-PUB-970210-32; (quality) tyr<tm118> ZDB-PUB-060503-2; (spatial pattern) tyr<te326/te326> ZDB-PUB-970210-32; 1 more
- unm_au6: (absent) unm_au6<au6/au6> ZDB-PUB-121130-16
- unm_m106: (irregular spatial pattern) unm_m106<m106> (AB) ZDB-PUB-060503-2
- unm_m187: (irregular spatial pattern) unm_m187<m187> (AB) ZDB-PUB-060503-2
- unm_m571: (irregular spatial pattern) unm_m571<m571> (AB) ZDB-PUB-060503-2
- unm_m95: (irregular spatial pattern) unm_m95<m95> (AB) ZDB-PUB-060503-2
- unm_t30242: (mass density) unm_t30242<t30242> (TU) ZDB-PUB-060606-1
- unm_t30297: (color) unm_t30297<t30297> (TU) ZDB-PUB-060606-1
- unm_t30824: (spatial pattern) unm_t30824<t30824> (TU) ZDB-PUB-060606-1
- unm_t31306: (spatial pattern) unm_t31306<t31306> (TU) ZDB-PUB-060606-1
- unm_tc233b: (decreased pigmentation) unm_tc233b<tc233b/tc233b> ZDB-PUB-970210-32; (low saturation) unm_tc233b<tc233b/tc233b> ZDB-PUB-970210-32
- unm_te374b: (quality) unm_te374b<te374b> ZDB-PUB-060503-2; (low saturation) unm_te374b<te374b/te374b> ZDB-PUB-970210-32
- unm_tf241: (quality) unm_tf241<tf241> ZDB-PUB-060503-2; (low saturation) unm_tf241<tf241/tf241> ZDB-PUB-970210-32
- unm_tg203b: (low saturation) unm_tg203b<tg203b/tg203b> ZDB-PUB-970210-32; (quality) unm_tg203b<tg203b> ZDB-PUB-060503-2
- unm_tg283c: (low saturation) unm_tg283c<tg283c/tg283c> ZDB-PUB-970210-32; (intensity) unm_tg283c<tg283c> ZDB-PUB-060503-2
- unm_tj266c: (quality) unm_tj266c<tj266c> ZDB-PUB-060503-2; (decreased pigmentation) unm_tj266c<tj266c/tj266c> ZDB-PUB-970210-32; (low saturation) unm_tj266c<tj266c/tj266c> ZDB-PUB-970210-32
- unm_tk254b: (quality) unm_tk254b<tk254b> ZDB-PUB-060503-2; (morphology) unm_tk254b<tk254b/tk254b> ZDB-PUB-970210-16
- unm_tm107: (low saturation) unm_tm107<tm107/tm107> ZDB-PUB-970210-32; (decreased pigmentation) unm_tm107<tm107/tm107> ZDB-PUB-970210-32; (quality) unm_tm107<tm107> ZDB-PUB-060503-2
- unm_tm90d: (irregular spatial pattern) unm_tm90d<tm90d/tm90d> ZDB-PUB-970210-34; (irregular spatial pattern) unm_tm90d<tm90d> ZDB-PUB-060503-2
- unm_tq1: (low saturation) unm_tq1<tq1/tq1> ZDB-PUB-970210-32; (quality) unm_tq1<tq1> ZDB-PUB-060503-2
- unm_tq262a: (low saturation) unm_tq262a<tq262a/tq262a> ZDB-PUB-970210-32; (decreased pigmentation) unm_tq262a<tq262a/tq262a> ZDB-PUB-970210-32
- unm_ts236: (intensity) unm_ts236<ts236> ZDB-PUB-060503-2; (low saturation) unm_ts236<ts236/ts236> ZDB-PUB-970210-32
- unm_tt249: (white) unm_tt249<tt249/tt249> ZDB-PUB-970210-32; (low saturation) unm_tt249<tt249/tt249> ZDB-PUB-970210-32
- unm_tu235b: (low saturation) unm_tu235b<tu235b/tu235b> ZDB-PUB-970210-32; (decreased pigmentation) unm_tu235b<tu235b/tu235b> ZDB-PUB-970210-32; (quality) unm_tu235b<tu235b> ZDB-PUB-060503-2
- unm_tv201: (low saturation) unm_tv201<tv201/tv201> ZDB-PUB-970210-32; (intensity) unm_tv201<tv201> ZDB-PUB-060503-2; (white) unm_tv201<tv201/tv201> ZDB-PUB-970210-32
- unm_tv49a: (quality) unm_tv49a<tv49a> ZDB-PUB-060503-2; (low saturation) unm_tv49a<tv49a/tv49a> ZDB-PUB-970210-32
- unm_tw212c: (intensity) unm_tw212c<tw212c> ZDB-PUB-060503-2; (low saturation) unm_tw212c<tw212c/tw212c> ZDB-PUB-970210-32
- unm_ty105g: (decreased pigmentation) unm_ty105g<ty105g/ty105g> ZDB-PUB-970210-32; (low saturation) unm_ty105g<ty105g/ty105g> ZDB-PUB-970210-32
- unm_tz224: (intensity) unm_tz224<tz224> ZDB-PUB-060503-2; (low saturation) unm_tz224<tz224/tz224> ZDB-PUB-970210-32
- unm_tz284: (decreased pigmentation) unm_tz284<tz284/tz284> ZDB-PUB-970210-32; (intensity) unm_tz284<tz284> ZDB-PUB-060503-2; (low saturation) unm_tz284<tz284/tz284> ZDB-PUB-970210-32
- uns: (irregular spatial pattern) uns<tp212> ZDB-PUB-060503-2; (spatial pattern) uns<tp212/tp212> ZDB-PUB-970210-32
- van: (decreased pigmentation) van<ty6d/ty6d> ZDB-PUB-970210-32; (low saturation) van<ty6d/ty6d> ZDB-PUB-970210-32
- vps11 (VPS11 core subunit of CORVET and HOPS complexes): (decreased amount) vps11<w66/w66> ZDB-PUB-130708-44
- vps18 (VPS18 core subunit of CORVET and HOPS complexes): (decreased amount) vps18<hi2499aTg/hi2499aTg> ZDB-PUB-020521-9; (quality) vps18<hi2499aTg> ZDB-PUB-060503-2
- vps39 (VPS39 subunit of HOPS complex): (reflectivity) vps39<t20290/t20290> ZDB-PUB-071219-18
- wei: (decreased pigmentation) wei<to11/to11> ZDB-PUB-970210-32; (low saturation) wei<to11/to11> ZDB-PUB-970210-32
- wib: (absent) wib<m384/m384> (AB) ZDB-PUB-970210-31
- wsh: (decreased pigmentation) wsh<tm132e/tm132e> ZDB-PUB-970210-32; (low saturation) wsh<tm132e/tm132e> ZDB-PUB-970210-32; (low saturation) wsh<tr255/tr255> ZDB-PUB-970210-32; 5 more
